# acetylglucosaminyltransferase activity

Organism: Drosophila melanogaster
Source: Gene Ontology annotations
Aspect: molecular function
Evidence codes: IBA biological aspect of ancestor; IDA direct assay; IEA electronic annotation

Catalysis of the transfer of an N-acetylglucosaminyl residue from UDP-N-acetyl-glucosamine to a sugar.

Genes annotated directly (3):
- botv (brother of tout-velu): enables, IDA PMID:11832488
- Mgat1 (Mannosyl (alpha-1,3-)-glycoprotein beta-1,2-N-acetylglucosaminyltransferase): enables, IEA
- Mgat4a (alpha-1,3-mannosyl-glycoprotein 4-beta-N-acetylglucosaminyltransferase a): enables, IBA; IEA

Genes annotated directly: enables, IBA (4):
ttv, CG9109, Mgat4b, sotv

Further genes annotated to more specific terms (10):
kkv, PIG-A, fng, Mgat2, Alg13, sxc, Eogt, Mgat3, brn, Chs2

Identifier: GO:0008375
Synonyms: GlcNAc transferase activity
Parent terms: is a UDP-glycosyltransferase activity; is a hexosyltransferase activity
Child terms with annotated genes: glucuronyl-galactosyl-proteoglycan 4-alpha-N-acetylglucosaminyltransferase activity (1); alpha-1,3-mannosylglycoprotein 2-beta-N-acetylglucosaminyltransferase activity (1); beta-1,4-mannosylglycoprotein 4-beta-N-acetylglucosaminyltransferase activity (1); chitin synthase activity (2); N-acetylglucosaminyldiphosphodolichol N-acetylglucosaminyltransferase activity (1); alpha-1,3-mannosylglycoprotein 4-beta-N-acetylglucosaminyltransferase activity (2); alpha-1,6-mannosylglycoprotein 2-beta-N-acetylglucosaminyltransferase activity (1); phosphatidylinositol N-acetylglucosaminyltransferase activity (1); O-fucosylpeptide 3-beta-N-acetylglucosaminyltransferase activity (1); beta-1,4-mannosylglycolipid beta-1,3-N-acetylglucosaminyltransferase activity (1); glucuronosyl-N-acetylglucosaminyl-proteoglycan 4-alpha-N-acetylglucosaminyltransferase activity (2); protein O-acetylglucosaminyltransferase activity (2)
